SKI (SKI proto-oncogene)
Homo sapiens, ChEA3 tissue library, brain

Content: genes co-expressed with the factor in samples of this tissue

Co-expressed genes (300):
DAB2IP, GRIN2C, GRM4, TNXB, ATN1, PKD1, CBLN3, MTSS2, GABRA6, MAPK8IP3, NFIX, TLE2, GABRD, KCNC1, TMEM151B, SLC22A31, CAMKK2, MTCL2, NXPH3, KLC2, NPTX1, IQSEC3, SPOCK2, PPFIA4, NISCH,
KCNC3, TUBB4A, NRXN2, PRR35, CIC, MCF2L, TLE5, SLC8A2, SHISA8, MINK1, FAT2, ATP1A1, AJM1, TSPAN9, CHGB, FAM131B, PIP5K1C, CLSTN3, LCN8, ABLIM1, CBX7, SEMA3G, CRTC1, TIAM1, GRK2,
SPTB, SPOCK1, LMAN1L, CLSTN1, IL16, ABTB1, PPP2R5B, STX1B, ARHGAP23, SLC12A5, ATP1A3, RP5-1187M17.10, MDGA1, KCTD2, CNTNAP1, CDH22, CHN2, SBF1, ACAP3, MEF2D, CPLX2, EEF1A2, CAMTA2, ADAM11, PRRT2,
KLF9, DLG4, SYNGR1, FKBP8, PHYHIP, TEF, TMEM63C, GNG13, WSCD2, CHRD, GRAMD1B, DNAJB2, HID1, GAS7, PKD1P1, SCN1B, CEP170B, PLCH2, SPTBN2, TPCN1, ABCA2, AC000078.5, KCNK9, STXBP1, GDI1,
ATP6V1G2, TOM1L2, ITM2B, MLLT6, AVPR2, PLK5, KNDC1, GABBR1, KIFC2, NDRG4, SH3GL2, SCAF1, PDIA2, ENO2, AC255361.1, SCRT1, TMCC2, MTCL1, BRSK1, HCN2, GRINA, GNB1, SHANK1, HR, ATP1B2,
ATP2A2, SRCIN1, KIAA0513, MICAL2, SCAMP5, CADM4, CDC42BPG, DOC2B, ARHGEF25, RHOB, IQSEC2, PPP1R9B, KCNJ9, THRA, ANAPC2, APBB1, SLC22A17, ZFYVE28, FAIM2, MAPK8IP2, KIF1A, SNRNP70, GPR162, SAMD14, ZBTB4,
ABLIM3, PRRC2A, MAP4, WBP2, ALDOC, AP002530.2, RGS11, ARHGEF17, JPH4, ZC3H7B, KCNK1, PLEKHG5, GNAO1, PDZD4, PRR12, IQSEC1, NR1D1, AC138969.4, CLIP3, CADM3, MT-ND2, DNM1, RUSC2, GSK3A, SLC6A17,
LMTK1, HTR5A, INPP5J, CAMK2B, BCL6, AGAP2, RASGRF1, GOLGA7B, IGSF8, SIRPA, FBXO41, MADD, SLC6A7, RPS6KA4, CKMT1B, ADGRL1, TPPP, PACSIN1, NDRG2, GGT7, CLIP2, TNK2, AGAP3, SYT2, MGAT3,
SUN2, SNAP91, NCDN, PTK2B, LMTK3, MT-ND4L, RP11-958N24.1, CACNG7, RP11-5A19.5, DNAJC5, CLDN9, NLGN2, USF2, TAOK2, RNF112, UNC5A, SPPL2C, IRF2BP1, MAPRE3, PLEKHM2, ASPNAT, NACC2, DIRAS2, RBFOX3, MAP3K10,
CTIF, PSAP, CSDC2, TLR9, AP2A1, MPRIP, PLCXD3, PRRT1, SREBF2, RAP1GAP2, CALN1, CTSF, SLC17A7, TBC1D9B, KCNQ2, TRIM3, NYAP1, CRHR1, MEGF8, PANX2, PVALB, GNAS, HPCAL1, BTBD2, CRY2,
STMN3, ANKH, FBXO31, BSN, SLC6A1, KCND2, CA4, MAPK8IP1, JADE2, UPF1, APLP1, PPFIA3, NIPAL3, ADD1, SV2A, PRKACA, OGDHL, LYNX1, TTBK1, ABCA3, POLR2A, FOXO4, JPH3, TNPO2, NPIPA1,
GALNT9, PSD2, PRKCZ, MAPKBP1, MT-ND1, SYN1, PER1, FBXL16, SHANK3, LRP1, DIRAS1, GRIN1, SH3GLB2, CPLX1, ZBTB47, LGI3, YPEL4, MAN2A2, ARHGEF2, ATP2B2, DMTN, RAB11FIP5, NEURL1, ILRUN, BEGAIN
